POLR2A limb mm9
Mus musculus, Enrichr library ENCODE TF ChIP-seq 2015

Set type: target genes near binding peaks of a transcription factor in ChIP experiments
Resource: http://genome.ucsc.edu/ENCODE/downloads.html

Genes (2000):
Dnajc19, Mtr, Alkbh3, Drc5, Trmt44, Rps19bp1, Hmbox1, Nr2c1, Ddb1, Vps4a, Tiam2, Gapdh, Rps9, Hltf, Pdia5, Sv2c, Nt5c, Calm1, Mrps12, Sec16b, Plekhf1, Epn1, Pdgfd, Mis12, Tgfbr3,
Lama1, Gtf3c1, Mbnl3, Plin3, Adsl, Farp1, Lrp6, Cenpt, Nacc1, Fam219a, Srpk1, Dym, 2810429I04Rik, H4c6, Rhod, Txndc11, Pfdn5, Mrpl22, Frs2, Copg1, Sbk1, Stag1, Gm19710, Uba2, Evc,
Enpp5, Arl6, Stk35, Mylip, Tshz2, H2bc8, Tigd3, Sema4d, Znrd2, Gata2, Specc1, Stk40, Osbp, Gng11, Spsb1, Psme3, Btbd8, Wnk1, Fancg, Ccdc43, Gdf5, Pwwp3b, Slc15a4, Atp1b3, Ptprj,
St6galnac2, Copb1, Simc1, Bambi, Znrf3, Obi1, Flt1, Grwd1, Anp32e, Abhd17a, Rpl12, Zfp607a, Mettl21a, Nmt2, H4c1, Slc25a17, Rbl2, Ddx46, Asf1b, Sec11a, Prdx6, Mtx2, Scyl1, Ccni, Mrps2,
Tubg1, Zc3h11a, Apcdd1, Ankrd45, Eid2, Smo, Cox7a2l, Ptma, Adamts12, Mmp17, Tpcn1, Dipk2a, Ralgapa2, Zswim6, Adam23, Psmg3, Mir503hg, Capn6, Tomm7, Sap30bp, Xab2, Farsb, Trp53i13, Cnst, Gsdme,
Mrps7, 3110040N11Rik, Osbpl2, Acot9, Arl5b, Mcu, Gstm7, Hsp90ab1, Kcnj2, Zfp652os, Hmcn1, Pdf, Pdgfrb, Ntn3, Cxxc5, H4c11, Ubr2, Rnf39, Adnp, Get1, Spryd4, Llph, Tjp1, Metrn, Sash1,
Gpr107, Fkbp14, Utp11, Mrps30, 2510002D24Rik, Pskh1, Snap23, Gclc, Glrx, Kctd7, Snrpe, Taf8, Apc, Slc9a8, Derl3, Cars1, Echs1, Tuba1a, Srfbp1, Tcim, Dcbld2, Rabl6, Capns1, 2210016L21Rik, Asns,
Zfand1, Zfp108, Mettl27, Mab21l2, Tuba4a, 4930520O04Rik, Hnrnpa0, Dvl2, Aldh3a2, Plagl2, Als2cl, Rtraf, Epg5, Hsd17b10, Napa, Usp30, Dmrta2, Rgl1, Slc25a46, Clip1, Srpk2, Med17, Zc3h8, Atp5mf, Zfp422,
Hspa12b, Dnajb9, H6pd, Brca2, Krt15, Matn2, Arg2, Exoc2, Ndufa8, Nppc, Timm21, Pvr, Rps5, Piezo1, Otud3, Mtus1, Pdzd11, Plekha1, Actr1b, Rad17, Zfp551, BC052040, Ndufb6, Stoml2, Zfp704,
Pigb, Ch25h, Tspan15, Nhsl1, Rnf166, Rbm4, Pwp1, Gstp1, Gm527, Slc22a23, Nedd8, Prorp, Rxylt1, Psmd4, Snap47, Dnm3, Nphp1, Nudt21, Noazfp, Nlk, Nab2, Cct4, Fzd5, Letm1, Gm5464,
Ing4, Rfwd3, Pacc1, Arhgap28, Zfp697, Zfp369, Tbce, Oaz1, Tmem161b, Elp4, Mcmbp, Idh2, 2310022A10Rik, Fmc1, Il4i1b, Sh2b3, Hyal2, Fibin, 4930503L19Rik, Gosr2, Phf8, Tmed4, Elapor2, Whamm, Polr2e,
Ifrd1, Llgl2, Slc52a3, Bdp1, Zfpm1, Bcl9, Abhd2, Zfp367, Washc2, Snapin, Mthfd2l, Wdfy3, Cmss1, Brd9, Zfand2b, Cog5, Ddx1, Cyp4f16, Atxn10, Edem1, Smc2, Rnf113a1, Msh2, Smpd2, Cep63,
Pdhb, Prdx1, Micu2, Adcy3, Ccdc90b, Tmbim4, Thoc1, Rasl11b, Rdh11, Epha4, Rex1bd, C1d, Fkbp4, Plekho2, Zfp799, Esrra, Kansl2, Paqr3, Mafk, Hus1, Sra1, Sema6a, 2610035D17Rik, Man2c1, Ppia,
6230400D17Rik, Gm5069, 2610318N02Rik, Rps15a, Fam43a, Dut, Cox6a1, Inafm2, Prkd2, Gprasp1, Tubb6, Tcp11l2, Srp68, Afg3l2, Gnb1, Myl12b, 1700007L15Rik, Mplkip, Selenoo, Khsrp, Cybrd1, Cul2, Lzic, Vim, Supv3l1,
Tomm22, Lrrc41, Rps18, Bnip3l, Gnb2, Sqstm1, Safb, Psmd12, Zfp9, Sowaha, Eif2s1, Cenps, Tead4, Rgs9, Glt1d1, Eldr, Abtb2, Exoc3, Chtf8, Zfp974, Pla2g4a, Etaa1, Rpl34, Gas2, Gm5643,
Plk3, Pstk, Sec61a2, Rcc1l, Per1, Creb3l2, Ncs1, Xist, Pou2f1, Tada2a, Mtmr12, Ppp1r16a, Slc4a11, Cstf2, Zfp12, Fos, Sod1, Hspa8, Ptpn21, Rtcb, Mob3b, Lxn, Napg, Pabpc1, Cbx5,
Gemin7, Rps26, 2900060B14Rik, Bbs12, Ppp1r9b, Mcat, Dmac2, Wnt7b, Rp2, Prelid2, Zc3h3, Zbtb33, Zfp36l1, Xrcc2, Polr2b, Cd164, Ssr3, Mtcl1, Mef2d, C530005A16Rik, Stat2, Hsd17b8, A430033K04Rik, Haus1, Fbh1,
Snapc4, Caprin2, Fam117a, Jpt1, Sbds, Glod4, Kbtbd6, Clk4, Derl1, Trmt10c, Prcc, Mpst, Fut4, Rxrb, Golt1b, Rpa2, Dmac1, Mpc1, Sim2, Smim14, Kcnk5, Krt10, Slc27a3, Dcun1d5, Toe1,
Atp5mc3, Hspa5, Tedc2, Tex2, Eeig1, Cdh3, Crebl2, Chodl, Ilf2, Tmem184a, Zfp512, Sgms1os1, Dagla, Cpm, Gpi1, Vps33a, Tbc1d22b, Nes, Hmgn3, Gng2, Pola1, Shld2, Mafb, Lrig1, Ap5s1,
Prrx2, Rbsn, Bms1, Mir5133, Spopl, Prrc2b, Zcrb1, Mrps23, 4930471M09Rik, Arhgap35, Gphr, Mindy2, Slc49a3, Synpo, Mrps6, H2ax, Ndufb10, Sdc4, Rnf214, Vcan, Gnai2, Ube2c, Ccp110, Ppp4r2, Rab28,
Tcf15, Mknk1, Abca1, Rps6ka5, Pcdh17, Slc68a1, Phtf1os, Fcf1, Chic2, Fkbp7, Fbxl2, Parn, Tamm41, Dnaja2, Id1, Abcf1, Tube1, Sgsh, Zfp334, Hmgxb3, Cd24a, Orc5, Rbpms, Dnlz, Rps6ka2,
Sgcb, Orai2, Lrp4, Nnat, Ppp3cb, Zfp873, 4930473A02Rik, Pdss1, H4c3, Utp6, Tns2, Atp6v0b, Parp2, Creg1, Uck1, Sox18, Atp6v0c, Pias4, Vcpip1, Marchf8, Nrros, Clic4, Pls1, Sdhaf3, Msmo1,
Entrep3, Snhg1, Rhbdl1, Metap1, Zfp575, 1700003G18Rik, Zik1, Tgoln2, Gdpgp1, Wdr6, Gadd45b, Strap, Trappc12, Umps, 4930447C04Rik, Stx8, Mlx, Psmb1, Trappc2b, Poln, Vps25, Cluh, Tmem120a, Sema4g, Rusc1,
Smad4, Taf2, Fxr2, Tomm70a, Zfp638, Ddx5, Crtac1, Slc39a11, Lrrc8c, Igsf3, Itpripl1, F8a, Shisa5, Arpc5l, Ccdc124, Ing2, Nle1, Rabggtb, Hand2, Klhdc9, Tpcn2, Ppp6c, Pvt1, Akirin1, Snai1,
Poldip2, D17H6S53E, Cggbp1, Snhg7, Phf7, Map2k4, Maml1, Mfn1, Rpl32, Sesn2, Mrps26, Foxa3, Gpr156, Itga11, Tmed10, Abhd17c, Tpd52l2, Tmem107, Smpdl3b, Tnfrsf22, Ubiad1, Gtf2h3, Mir5130, Arhgap23, Stard7,
Chaserr, Zfp677, Grpel1, Zfp40, 1600023N17Rik, Abcb4, Ptms, 1110038B12Rik, Tmem119, Rgs2, Stk26, Tcp1, Ncoa5, Dnph1, Grina, Marchf11, Wasf2, Bahcc1, Chsy1, Mrps14, Man1c1, Sec14l2, Lrrc47, Trappc6b, Pip5k1a,
Zdbf2, Chlsn, Cdc123, Zkscan16, Tmem70, Gnaz, Rps10, Pmpca, Ado, Bola1, Mrps18a, Ier5, Frmd6, Fads2, Fjx1, E130308A19Rik, Rps17, Lmtk3, Slc41a2, Ttpal, Rab3d, Aste1, Mycn, Pde7a, Adamts1,
Scyl3, Six2, Cyb5a, Rpe, C78339, Kcnq1ot1, Cdip1, Wdr91, Nup188, Haspin, Nob1, Sgta, Fam171b, G3bp1, H1f4, Zim1, Fndc4, 4930502E09Rik, Tulp3, Tcta, Nrk, Rasa2, Phf14, Ddit3, Zfpl1,
Chuk, Ctsd, Wnt11, Zfp85os, Zfp964, Irx1, Rpl34-ps1, Lrrc8a, Synj1, Atp8a1, Gfod2, Pgm5, Pkdrej, Itm2b, H3c8, Higd2a, Traf2, Sptlc2, Cep20, Sin3b, Topors, B2m, Tcf12, Ssr2, Spry4,
Cavin1, Mettl4, Cbx4, Slc24a4, Ppcs, Rpl22, Dag1, Dhx9, H2ac13, Gpc2, Fn1, Gnas, Igf2bp1, Cdc42ep1, Trafd1, Pcdh10, Lrch2, Zmym1, Ubqln2, Psmc5, Ap3d1, Pepd, Atg4b, Lpcat2, Cep128,
Med25, Ndufa10, Ptgis, Tut4, Slc25a12, Igfbp5, Dzip1l, Pde7b, Mettl22, H3c6, Tmed1, St3gal6, Donson, Npl, Elf1, Scrib, Serpine1, Arhgap44, Fzd1, Ctnnbip1, Cep83os, Thnsl1, Rab29, Taf4b, Dact1,
H2ac22, Disc1, Rtf2, Terf2, Glrx5, Mir484, Phactr2, Sae1, Commd2, Baiap2, Slc35e3, Snhg8, Xrn1, Tbcd, 0610030E20Rik, Naa38, Trap1, Cdca4, Armh3, Atp5f1b, Smyd3, Oprd1, Rad9b, Paqr7, Vti1b,
Ldlrap1, H3c10, Fis1, Mrpl46, Entr1, Mospd1, Atp5mk, Gnpda2, Fnbp1l, Nploc4, Map2, Plrg1, Ube2a, Fbxl7, Mcts1, Eeig2, Cse1l, Lrrc20, Ldah, Mipep, Rras2, Rab32, Rhob, Fkbpl, Akr1a1,
Kctd6, H2bc14, Adcy4, Mrpl58, Zfp948, Zc3h12b, Zfp146, 1110059G10Rik, Ubb, Tnfrsf21, Nvl, Cdc25c, Pxdc1, Ttc5, Sgms1, Glis3, Klf9, Rnf220, Rhobtb1, Nebl, Tomm34, Slc38a9, Gusb, Sco1, Rprm,
Robo1, Rhbdd3, Edc4, Galnt10, Gemin6, Wdr18, Slc33a2, Dusp10, Camk1, Gatd3a, Kat8, Zc3h15, Eif2ak2, Neurl1b, Zfp449, Idnk, Eng, Poglut2, Zc4h2, Prpf40a, Scyl2, B3galnt2, Etnk1, Lrpap1, Neu1,
Zbtb22, Ddx28, Trib2, Notch3, Nptxr, Amdhd2, Dnajc8, Cpe, St13, 5730522E02Rik, Fut1, Pelo, Ankib1, Capza2, Hint3, Rps27rt, Mllt11, Arc, Kif1b, Castor1, Spata2, Zfp763, Ttc28, Hibadh, Ror2,
Map2k3, Coa8, Sbno1, Acvr1b, Kank2, Abhd8, Zfyve16, Atp8a2, Ube2i, Prdm4, Supt5, Prps2, Fsd1, Cachd1, Eif3c, Bcl2l11, Slc25a3, Thbs1, Podxl, Adamts4, Dkk1, Cebpd, Klf5, Adh5, Agtpbp1,
Rack1, Pik3r2, Eif4g2, Chek1, Wdr86, Zfp52, Mrm2, Plau, Igfbp4, Hmgxb4, Parail, Col26a1, Cops3, Ak3, Frem1, Plxna4, Pole3, Ift46, Srsf5, Cog6, Kdm3a, Stn1, Pde6d, Sspn, Mtfr2,
Tmem69, Crk, Nfatc1, Emc1, Rad9a, Parp1, Lratd1, Bgn, Pigf, Gm5129, Paxbp1, Tex264, Tmem38a, Chmp2a, Esyt1, Caskin2, A930015D03Rik, Ncln, Capn7, Baiap2l1, Dcaf15, Tspan13, Tmeff1, B3galnt1, Tcf25,
Ier2, Adamts10, Hells, Bend4, Ppic, Krt18, Haus3, Msn, Psme1, Fbxl3, Peg3, Ssrp1, Ttc1, Slc7a5, Rundc1, Arl2bp, Prrg3, Efnb1, Fus, Hypk, Arcn1, Mir106b, Nkapl, Mideas, Ntf3,
Sptlc1, Morc4, Atp6v1a, Mrps17, Pxylp1, Mmp15, Rassf5, Spats1, Fam120c, Pax2, Tex12, BC051226, Snai2, Cnot6, Mms19, Rint1, Brd7, Nme4, Pspc1, Zng1, Emc3, Vps18, Fbl, Kdm1a, 4930453N24Rik,
Srsf6, Mst1r, Eif3g, Ube2o, Mafg, Shisa4, Hccs, Ndufs6, B3galt4, Zfand4, Slc9a1, Brd1, Zdhhc20, Lgmn, Sap18b, Cox7c, Ccnl1, Ryr1, Rfx7, Pgrmc1, Drd5, Osr2, Dhx37, Oaz1-ps, Tcp11,
Smim10l2a, Ttc27, Vopp1, Ammecr1, Bpgm, Mapk1ip1l, Tspan14, Glg1, Pfdn1, Poglut1, Pcf11, Pabpc5, Ppfia1, Zdhhc18, Mbd6, Gm9054, Aggf1, Snrpd1, Zfp661, Hsbp1, 1810030O07Rik, Cplane2, Pygb, Tmed5, Atp1b2,
Fst, Degs1, Snapc5, Klf4, Mmp11, Pnrc2, Dcaf5, Tmem116, Pdxk, Idh3a, Spc24, Naf1, Prkrip1, Efhd2, Eif4ebp1, Ptpru, Rbm15b, Flii, Zranb2, Wdr41, Dnajc2, Gpr108, C330013E15Rik, Lman2l, Tmem201,
Arfgef2, Gpt2, Tasor, Mnat1, Cdk10, Alg11, A830018L16Rik, Ppp4r4, Depdc5, Snhg6, ORF61, Atad5, Unc5b, H2ac7, Tmem86a, Ier5l, Polh, Hes1, Trio, Flvcr1, Klf10, Slc16a10, Txnrd2, Spef1l, Lsm14b,
Bid, Edem3, Ints2, Slc1a4, Prmt7, Icosl, Nudt3, Gprasp3, Gosr1, Ddx50, Atrip, Fktn, Ciao2b, Postn, Eloa, Rnf168, Fbrsl1, Alg13, Pold1, Yrdc, Cnbd2, H2ac25, Rnf187, Tmem150a, Tmx2,
Dus2, Pdzd4, Bcdin3d, Piezo2, Dpp8, Dctpp1, 5730409E04Rik, Ccnh, Abraxas1, Pawr, Zfyve26, Asic4, Raph1, Rwdd3, Gigyf2, Pla2g6, Nup205, Ppp2r2a, Igfbp3, Syne4, Lmtk2, Sh3bgrl3, Nop53, Six1, Tigar,
Dcaf1, Ets1, Thnsl2, Actn1, Tob1, Snurf, Dlgap5, Utp20, Rhbdl2, Trim45, Etfb, Adam22, Igsf9b, Rbm12b2, Ryk, Atf6, Mtln, Oma1, Tma7, Uaca, Map7d1, Flywch2, Rnf31, Slc25a4, Sucla2,
Nhlrc1, Irf8, Ccz1, Dhx33, Nup58, Fhl4, Fra10ac1, Hspa12a, Extl1, Ahdc1, Nap1l4, Edn3, H2bc18, Nup43, Cep70, Sigmar1, Rnf141, Zfp36, Polr2g, Nudt17, Rab43, Hdac8, Xpo6, BC023829, Dock1, F2r,
Tpm1, Armc10, Zfp810, Vps28, Tmed2, Casp3, 4933405D12Rik, Hirip3, Pierce2, Praf2, Ust, Ascc2, Ern1, Hs6st1, Pigx, Tmc7, Apool, Fbln5, Rab3ip, Trim16, Tmem177, Zfp111, Zup1, Trappc2l, Tmem88,
Tnks, Ech1, Fbxo38, Snx6, Ednra, Pcdhga7, Tc2n, Spcs2, Txnip, Zyg11b, Rad23a, Strip1, Pcgf3, Uba6, Rnf20, Comp, Pde3b, H2az1, Alkbh2, Zdhhc17, 5730408K05Rik, Mob2, Pdha1, Tmt1a, Scap,
Fmnl2, Rpf2, Id3, Tmem126b, Spag7, Pcdhgc3, E2f6, Pak2, Jmjd8, Atg2b, Paqr8, Ttc39b, Fam241b, Ptprm, Hs3st1, Agtr2, Hira, Hsp90b1, Emc7, Hif3a, Eif2s3x, Pex1, Slc30a4, Bod1, Git2,
Snx15, Sfrp1, Jpt2, Dus1l, Rmnd5b, H3c11, Rnf111, Hmces, Rpl22l1, Akap5, Usp13, Prelid1, Lactb2, Mpv17l2, Cyp4f13, H2-Q4, Slc38a2, Sat2, Actg1, Sh3bp5, Diras2, Hs3st3a1, Dnajb6, Zc3h12a, Ppp1r35, Prkar1a,
Bnip1, Rab18, Phldb1, Orai1, 2610005L07Rik, Wdr62, Lage3, Mapk1ip1, Tctn1, Marchf7, Wdr74, Ccdc126, Hpdl, Synpo2, Wapl, Tbl2, Tstd3, Snrnp70, Hmox1, Acy1, Sec13, Mrpl57, Rnf149, Rab15, Ctnnd1,
Gdf6, Rbis, Gls, 4930523C07Rik, Wbp2, Zfr, Tor1b, Vat1, Nfkb1, Gdap2, Slc30a5, Zbtb43, Sned1, 1110019D14Rik, Nek1, H2bc4, Cep85l, Eci1, Atp6v0c-ps2, Det1, Wdr46, Smyd5, Tmem250, Impdh2, Rc3h2,
Cplane1, Tubgcp2, Rbak, Nsmaf, Tarbp1, Mtss2, Ybx3, Dlx3, Usp39, Itgb3bp, Fabp5, Efna2, Slc30a1, Mrpl35, Marchf3, Thoc7, Pus7, Steap4, Cflar, Calhm2, Zwint, Ndufb8, Pramel12, Dera, 2310011J03Rik,
Kif16b, Vapb, Uhmk1, Cadm1, Cxxc1, Tbcel, Nom1, Mir100hg, S100a11, Ubxn2a, Actc1, Kif5c, Uqcc2, Sbf2, Gjb2, Ubr4, Adrb2, Ucp2, Rps27l, Ube3c, Kbtbd7, Krt5, H1f2, Stambpl1, Mrps5,
Nr1h2, Diaph1, Hectd3, Rangrf, Rps19, Per3, Sidt2, Tfb1m, Lpar3, Gas2l1, Lca5, Ctbs, Ubap2l, Nin, Tex10, Actr5, Insig1, Slc2a10, Senp3, C2cd4b, Ctso, Snhg16, Gde1, Cdk17, Lmbrd1,
Paf1, Magee1, Oaf, B3gnt7, Htr1b, Gcn1, Tmem14a, H3c3, Mmadhc, 2900097C17RIK, Cdk5, Brpf1, Tcerg1, Eif4g3, Wdr44, Aldh6a1, Rassf3, Nmd3, Fbxo44, Tfam, Dgcr8, Phlda2, Ntf5, Lyn, Ppp4r3a,
Stx11, Rnf121, Pla2g12a, H2bc27, Grem2, Ahsa1, Ephb3, Sdc1, Micall1, H2ac15, Rbm19, Afg2a, Nudt12, Ttll4, Por, Nfxl1, Opn3, Prr14l, Lsg1, Harbi1, Rfxap, Dcps, H2ac10, Fig4, Gabre,
H4c4, Rer1, Chchd3, Vac14, Vps72, Spdya, Dgat2, Lrrc63, Ankrd54, Oplah, Camsap1, Dgkz, Miga1, Pcdh19, Fastkd3, 5730455P16Rik, Slc17a5, Zfp507, Twist1, Zfp14, Ddx10, Mlec, Pin1, Ddit4, Phospho2,
Antxr2, Cxxc4, Cers6, Wdr70, Emilin2, Arrdc3, Polb, Mrpl13, Rptor, Cenpf, Tgds, Papola, Wdr26, Gadd45g, H2ac20, Ids, Pdcd2l, Mfap1b, Cited2, Rbfa, Cdk9, MARC2, Mcm3, Setd4, Riok3,
Sox11, Mtmr9, Colec12, Baz1a, Pank4, Mab21l3, Depdc7, Lin7c, D130017N08Rik, Sox7, Pigbos1, Gstm5, Plpp4, Slc16a1, Plcb1, Dync2h1, Clec2l, Asrgl1, Adamts2, Vps36, Edn2, Errfi1, Nelfa, Crabp2, Exoc4,
Znhit2, Ddx27, Fdx2, Hddc3, Hectd1, Khnyn, Borcs8, Cspg4, Hnrnpa1, Ctns, Kcnn3, Bmyc, Spr, Dnaaf5, Appbp2, Nipsnap1, Sugp2, Sap18, Cryl1, Acot1, Irak1, Sobp, Prkcd, Zfp322a, Med4,
Pitpna, Wrn, H3c2, Snrpd2, Arid5b, Snhg17, Inava, Creb5, Pcnx4, Hmg20a, Tgfbi, Ggct, Haus6, Phlpp2, Calcrl, Lacc1, Spin2c, Hmgcll1, Ager, Ndfip1, Mrpl42, Lyrm2, Caap1, Gatc, Prickle1,
Zfta, H2bc11, Spink2, Zfp786, Mob3a, Ints6, Map3k8, Pdia6, Tbc1d32, Zfp36l2, Slc12a9, Ebag9, Inca1, Nabp2, Nsfl1c, Aifm1, Dnajc25, Atox1, Crot, Tradd, Chd9, Ociad2, H4c2, Glb1l2, Ppp6r1,
Mphosph10, Nbea, Itm2a, St3gal4, Pctp, Mcph1, Lypla1, Syk, Manbal, H4c14, Snhg12, Tbc1d10a, Esd, Cdc37, H3c1, Ssna1, Slbp, Fntb, Nabp1, Ephb1, Snrpb2, N4bp3, H3c4, Pole2, Ece2,
Wdr7, Rflna, Ppp2ca, Bloc1s4, Eid3, Lypla2, Cdk16, Map3k2, Gli3, Rcan2, Polr2l, Sox4, Sepsecs, Emc4, Eln, Tor3a, Ebf3, Hbs1l, Zfp202, Nck1, Ppil1, Tgfb2, Chst1, Retsat, Mdn1,
Kctd12, H2ac21, 5430416N02Rik, Hspb6, Gorab, Clcn6, Cyc1, Meg3, Gas5, Samd14, Dgke, Peak1, Mfsd2a, Igdcc3, Rasd1, Atp6v1h, Smu1, Rac1, Emd, Hpse, Nudt1, Map3k14, Ephb2, Vps35, Mycbp2,
4933433G15Rik, Cfdp1, Chadl, Ddx3x, Hykk, Psma7, Bok, Chd2, Aurka, Sart3, Hnrnph3, Nprl3, Elmod2, Malat1, Ier3ip1, Zc3h10, Dnajc13, Atmin, Cops5, Loxl1, Gtf2h4, Msrb3, Ddx56, Chm, Ccne1,
Cenpw, 1810021B22Rik, Rpp40, Ppif, Trp53bp1, Rrp36, Apba2, Dars2, Scfd1, Pcdh8, 5031439G07Rik, Col1a1, Dock8, Nup62, Nhlrc3, Fcho2, Sertad2, Layn, Tnpo3, Zfpm2, Tmem67, Snrnp27, Eloc, Id2, Btg1,
Atp5mj, Ift52, Pcna, Gtf3c3, Khdrbs2, Tmem25, Mzt2, Ppid, Fbxo28, Sar1a, Ndufv2, Slc16a4, Gabarapl2, Stt3a, Commd9, Srgap3, Cdo1, Zbed5-ps, Dgkq, Ctsl, Slc26a11, Srsf7, Synrg, Blm, Chst2,
Dcaf11, Pik3c3, Ehmt1, Snw1, Tmem64, Galc, Taf6, Pld1, Wdr75, Cd1d2, 1810010H24Rik, Sec22b, Cds2, Ddx23, Def6, Adamts3, Hnrnpc, Igsf9, Gtf2b, Copz1, Pdk3, Tex30, Slc12a2, Lasp1, Ift56,
Gm4890, Rad51ap2, Atoh8, Cpne2, Sema3e, 2810408M09RIK, Top2a, Qpctl, Gm12669, Lrrk1, Ogdhl, Brk1, Lrrtm1, Mrnip, Cdc37l1, Eif1, Taf1b, Stam2, Snapc1, Nek9, Etv5, Anapc1, Slc29a3, Drg1, Ndrg1, Xylt1,
Zkscan2, Pard3b, Rbm17, Sertad3, Cdk2ap2, E530011L22Rik, Prpf18, Zfp945, 4833439L19Rik, Zfp938, Mto1, Cdkn2aip, Csrnp2, Micu1, H3c13, Procr, Ahcyl1, Fhit, Dhx36, Rps27, Dio3, Myl9, Srek1ip1, Srrm2, Psmd11,
Magoh, Evpl, Klhl36, Timm50, Gnl2, Idh3b, Tsfm, Lpin1, Ireb2, Ppp1r3c, Emc2, Hps4, Tomm5, Cacnb2, Azin2, Pigo, Mturn, Dnaaf10, Sox8, Mettl9, P3h2, Sephs2, Notum, Dach2, Tmem158,
Tubb2b, Zfp324, Ercc6, Ube2h, Bltp3a, Slc2a8, Socs5, Dusp1, Tubb2a, Ly75, Grsf1, Hspbap1, Cdh13, Klhl12, Dbp, Nat10, Mir5122, Vdac2, Rpl7l1, BC029722, Iqgap3, Mycbpap, Carmil3, Ercc2, Tmem243,
Rnu11, Me2, Klhl29, Lars1, Ptcd3, Abt1, Ier3, Mir718, Neat1, Meioc, Col11a1, Sub1, Lsm2, Rgs10, E130112N10Rik, Rpl39, Srsf2, Gm12191, Gm14023, H4c16, Rps20, Terc, Stk4, Crispld1, Brwd1,
Slc23a2, Ddt, Ndufaf6, Mtcp1, Rnd3, Kdr, Kif26b, Rsrp1, Pcsk5, Armcx5, Mmgt1, Samd4, Nacc2, Rpsa, Plxna3, Mir5136, Amotl2, Rnf7, Malt1, Gins3, Hint2, Cog3, Gm3336, Gm10052, Rheb,
Pigg, Denr, Rps28, Dusp2, Armc1, Phrf1, Ccdc66, Tmem106b, Tmem230, Nup98, Deptor, Srprb, Csgalnact1, Stc2, Rbm5, Slc25a20, Ppp1r13b, Snhg5, Ybx2, Zfp688, Plcg1, Prxl2a
